Factor: DRAP1 (DR1 associated protein 1)
Organism: Homo sapiens
Source: GTRD 20.06 (part 1 of 4)
Method: at least one ChIP-seq meta-cluster of the factor in the promoter, -1000 to +100 bp from the transcription start site

Bound genes (11554):
A1CF, A2M, A2M-AS1, AAAS, AACS, AADACP1, AAGAB, AAK1, AAMDC, AAMP, AANAT, AAR2, AARS1, AARS2, AARSD1, AASDH, AASDHPPT, AASS, AATBC, ABALON, ABAT, ABCA1, ABCA11P, ABCA15P, ABCA17P,
ABCA3, ABCA4, ABCA5, ABCA7, ABCB1, ABCB6, ABCB7, ABCB9, ABCC10, ABCC11, ABCC2, ABCC3, ABCC5, ABCC6, ABCC6P2, ABCD1, ABCD3, ABCD4, ABCE1, ABCF1, ABCF2, ABCF3, ABHD1, ABHD10, ABHD11,
ABHD12, ABHD13, ABHD14A, ABHD14A-ACY1, ABHD14B, ABHD16A, ABHD17A, ABHD17B, ABHD2, ABHD3, ABHD4, ABHD5, ABHD8, ABI1, ABITRAM, ABLIM1, ABLIM2, ABR, ABRAXAS1, ABRAXAS2, ABT1, ABTB2, ABTB3, AC002128.2, AC002310.2,
AC002310.4, AC002470.1, AC003102.1, AC003991.1, AC004156.1, AC004233.1, AC004233.2, AC004233.3, AC004771.3, AC004771.4, AC004803.1, AC004825.2, AC004832.4, AC004895.1, AC004908.2, AC005225.2, AC005229.4, AC005280.1, AC005288.1, AC005332.1, AC005342.1, AC005537.1, AC005609.4, AC005618.1, AC005696.1,
AC005759.1, AC005779.1, AC005786.2, AC005828.4, AC005920.1, AC005920.4, AC006064.1, AC006116.9, AC006238.1, AC006449.6, AC007029.1, AC007250.1, AC007384.1, AC007637.1, AC007655.1, AC007663.3, AC007780.1, AC007834.1, AC007881.3, AC007950.2, AC007952.4, AC007991.3, AC008440.3, AC008443.3, AC008443.4,
AC008543.5, AC008572.1, AC008592.2, AC008608.2, AC008667.3, AC008667.4, AC008686.1, AC008735.2, AC008738.1, AC008750.5, AC008763.1, AC008764.6, AC008897.2, AC009093.4, AC009133.4, AC009403.2, AC009560.1, AC009720.1, AC009812.1, AC009961.1, AC010198.1, AC010271.2, AC010319.3, AC010333.3, AC010336.1,
AC010336.2, AC010487.3, AC010504.1, AC010654.1, AC010735.2, AC010761.2, AC010761.6, AC010907.2, AC010976.1, AC010997.3, AC011374.1, AC011445.2, AC011466.1, AC011498.1, AC011815.1, AC012306.2, AC012313.9, AC012358.3, AC012485.1, AC012485.2, AC012615.1, AC013394.1, AC013546.1, AC013565.3, AC013762.1,
AC015795.1, AC015802.4, AC015802.5, AC015849.2, AC015908.4, AC015912.3, AC016027.1, AC016257.1, AC016405.2, AC016526.4, AC016738.1, AC016773.1, AC016831.1, AC016876.3, AC017083.1, AC018553.2, AC018653.1, AC020656.1, AC020656.2, AC020922.4, AC020978.4, AC021016.3, AC021180.1, AC021351.1, AC021549.1,
AC022007.1, AC022098.4, AC022146.2, AC022400.4, AC022509.4, AC022916.1, AC023790.2, AC023906.3, AC024575.1, AC025048.1, AC025259.1, AC025262.1, AC025271.3, AC025283.2, AC025287.2, AC026191.1, AC026202.2, AC026202.3, AC026458.2, AC026471.1, AC026691.1, AC026803.2, AC027031.2, AC027277.2, AC027601.3,
AC027644.3, AC027801.1, AC034102.3, AC051619.8, AC053503.5, AC064801.1, AC064807.3, AC064836.3, AC067750.1, AC067930.1, AC068025.1, AC068473.5, AC068580.1, AC068675.1, AC068724.1, AC068831.6, AC069185.1, AC069213.1, AC073263.2, AC073389.1, AC073842.2, AC073957.1, AC074032.1, AC074044.1, AC074050.2,
AC074212.1, AC074286.1, AC074327.1, AC078846.1, AC078850.2, AC079305.1, AC079305.3, AC079447.1, AC080013.5, AC083843.2, AC083880.1, AC084018.1, AC084082.1, AC084125.1, AC087239.1, AC087289.2, AC087388.1, AC087623.2, AC087752.3, AC090229.1, AC090527.3, AC090844.2, AC090912.1, AC091271.1, AC091965.1,
AC092068.3, AC092117.1, AC092120.1, AC092140.1, AC092143.2, AC092279.1, AC092295.1, AC092431.1, AC092720.1, AC092941.2, AC092944.1, AC093152.1, AC093484.2, AC093512.1, AC093627.3, AC093752.2, AC096920.1, AC097532.2, AC097641.2, AC098850.2, AC098934.4, AC099524.1, AC100778.3, AC100791.1, AC100835.1,
AC103591.3, AC103724.3, AC103952.1, AC104123.1, AC104187.1, AC104472.1, AC104506.1, AC104564.3, AC104662.2, AC105137.2, AC105935.1, AC106028.2, AC106874.1, AC108751.4, AC110285.6, AC110769.2, AC112220.2, AC114401.1, AC114730.1, AC114956.1, AC114956.3, AC116025.2, AC116036.2, AC117386.2, AC117394.2,
AC118553.1, AC119427.1, AC121761.2, AC123595.2, AC124067.4, AC124276.1, AC125494.1, AC126763.1, AC127002.2, AC128709.1, AC128709.3, AC131212.1, AC132872.1, AC133550.3, AC133552.5, AC133919.2, AC134043.2, AC134349.1, AC134772.1, AC135048.3, AC135050.5, AC135178.4, AC137630.3, AC138393.3, AC138932.2,
AC139530.1, AC142472.1, AC145124.1, AC145207.7, AC145285.3, AC211476.2, AC231533.1, AC233280.1, AC233992.3, AC242988.1, AC243547.2, AC243571.2, AC243585.2, AC245014.1, AC245014.3, AC245052.1, AC254629.1, AC254633.1, ACAA1, ACACA, ACACB, ACAD10, ACAD8, ACAD9, ACADM,
ACADS, ACADSB, ACADVL, ACAP1, ACAP2, ACAP3, ACAT1, ACAT2, ACBD3, ACBD4, ACBD5, ACBD7, ACD, ACER2, ACIN1, ACKR2, ACLY, ACO1, ACO2, ACOT1, ACOT13, ACOT2, ACOT6, ACOT7, ACOT8,
ACOT9, ACOX1, ACOX2, ACOX3, ACP1, ACP2, ACP3, ACP5, ACP6, ACSF2, ACSF3, ACSL3, ACSL4, ACSL5, ACSL6, ACSL6-AS1, ACSM2B, ACSM3, ACSS2, ACSS3, ACTA2, ACTB, ACTG1, ACTG1P25, ACTL6B,
ACTMAP, ACTN1, ACTN1-DT, ACTN3, ACTN4, ACTR1A, ACTR1B, ACTR2, ACTR3, ACTR3C, ACTR5, ACTR6, ACVR1, ACVR2B-AS1, ACY1, ACYP1, ACYP2, AD000671.3, ADA, ADAM10, ADAM11, ADAM15, ADAM17, ADAM22, ADAM28,
ADAM9, ADAMTS13, ADAMTS17, ADAMTS4, ADAP1, ADAP2, ADAR, ADARB1, ADAT1, ADAT2, ADAT3, ADCK5, ADCY6, ADCY6-DT, ADCY9, ADD1, ADD3, ADD3-AS1, ADGRA3, ADGRB3, ADGRE3, ADGRF3, ADGRG3, ADGRG6, ADGRL1-AS1,
ADH4, ADH5, ADH6, ADHFE1, ADI1, ADIPOR2, ADISSP, ADK, ADM, ADM2, ADNP, ADNP2, ADO, ADPGK, ADPRHL1, ADPRM, ADPRS, ADRM1, ADSL, ADSS1, AEN, AF129075.2, AF129408.1, AFAP1, AFF1,
AFF4, AFF4-DT, AFG2A, AFG2B, AFG3L2, AFMID, AFP, AFTPH, AGA, AGAP1, AGAP1-IT1, AGAP3, AGFG1, AGFG2, AGGF1, AGL, AGMAT, AGO1, AGPAT1, AGPAT3, AGPAT5, AGPS, AGPS-DT, AGT, AGTR1,
AGTRAP, AGXT, AHCTF1, AHCY, AHCYL1, AHDC1, AHNAK, AHSA1, AHSA2P, AHSG, AIDA, AIF1, AIFM1, AIFM2, AIG1, AIMP1, AIMP2, AIP, AIRIM, AJ009632.2, AJUBA, AK1, AK2, AK3, AK6,
AK7, AKAIN1, AKAP1, AKAP1-DT, AKAP10, AKAP11, AKAP13, AKAP17A, AKAP2, AKAP3, AKAP7, AKAP8, AKAP8L, AKAP9, AKIP1, AKIRIN1, AKIRIN2, AKR1A1, AKR1B1, AKR1B10, AKR1C1, AKR1C2, AKR1C3, AKR1D1, AKR7A2,
AKT1, AKT1S1, AKT2, AKTIP, AL008635.1, AL008718.2, AL009181.1, AL020996.1, AL020997.2, AL021878.2, AL022157.1, AL023803.3, AL023806.1, AL023881.1, AL031432.3, AL031665.2, AL031848.1, AL031848.2, AL033504.1, AL033528.2, AL034428.1, AL035427.1, AL049597.2, AL049796.1, AL078587.1,
AL080276.2, AL109614.1, AL109811.4, AL109976.1, AL117379.1, AL118558.3, AL121761.1, AL132712.1, AL132857.1, AL133215.1, AL133481.1, AL135905.1, AL136131.3, AL136309.4, AL137009.1, AL137060.3, AL137802.2, AL137856.1, AL138762.1, AL138831.1, AL138831.2, AL138895.1, AL138966.2, AL139035.1, AL139099.4,
AL139230.1, AL139246.5, AL139288.1, AL139412.1, AL139424.1, AL157400.5, AL157813.1, AL158152.2, AL158835.2, AL160291.1, AL160313.1, AL161668.1, AL161756.1, AL161772.1, AL161937.1, AL161938.1, AL162231.2, AL162311.3, AL353622.2, AL353708.1, AL353747.2, AL353771.1, AL353803.2, AL354707.1, AL354813.1,
AL354861.3, AL354892.1, AL354892.2, AL355001.2, AL355297.2, AL355472.2, AL355482.1, AL356309.1, AL356441.1, AL356488.2, AL356652.1, AL357033.3, AL357140.2, AL357314.1, AL358472.4, AL358473.1, AL358613.2, AL358933.1, AL359182.1, AL359710.1, AL359711.2, AL359878.1, AL360012.1, AL365295.1, AL365356.4,
AL365436.2, AL390719.2, AL391069.3, AL391262.1, AL392046.1, AL392172.1, AL442128.2, AL445248.1, AL449266.1, AL450992.1, AL451085.1, AL512288.1, AL512625.2, AL513165.1, AL513211.1, AL513320.1, AL583839.1, AL590705.1, AL590787.1, AL592295.4, AL592494.2, AL627171.1, AL645608.1, AL645939.4, AL645941.1,
AL691403.2, AL691482.3, AL731577.2, ALAD, ALAS1, ALB, ALCAM, ALDH16A1, ALDH18A1, ALDH1A1, ALDH1A2, ALDH1B1, ALDH1L1, ALDH2, ALDH3A2, ALDH3B1, ALDH4A1, ALDH6A1, ALDH7A1, ALDOA, ALDOC, ALG1, ALG10B, ALG11, ALG12,
ALG1L9P, ALG2, ALG3, ALG5, ALG6, ALG8, ALG9, ALKBH1, ALKBH2, ALKBH3, ALKBH4, ALKBH5, ALKBH6, ALKBH7, ALOX12B, ALOX12P2, ALOXE3, ALPL, ALS2, ALYREF, AMBP, AMBRA1, AMD1, AMDHD1, AMDHD2,
AMMECR1, AMMECR1L, AMN1, AMN1-AS1, AMOTL2, AMPD2, AMPD3, AMT, AMZ2, AMZ2P1, ANAPC1, ANAPC10, ANAPC11, ANAPC15, ANAPC16, ANAPC2, ANAPC4, ANAPC5, ANG, ANGEL2, ANGPTL4, ANGPTL8, ANKAR, ANKEF1, ANKFY1,
ANKHD1, ANKHD1-DT, ANKHD1-EIF4EBP3, ANKIB1, ANKMY1, ANKMY2, ANKRA2, ANKRD1, ANKRD10, ANKRD11, ANKRD13A, ANKRD13C, ANKRD13C-DT, ANKRD13D, ANKRD16, ANKRD17, ANKRD17-DT, ANKRD20A5P, ANKRD23, ANKRD24, ANKRD27, ANKRD28, ANKRD34A, ANKRD34C-AS1, ANKRD36,
ANKRD36B, ANKRD36C, ANKRD37, ANKRD39, ANKRD40, ANKRD42, ANKRD42-DT, ANKRD46, ANKRD49, ANKRD54, ANKRD65, ANKRD9, ANKS1A, ANKS3, ANKS4B, ANKZF1, ANLN, ANO10, ANO6, ANO8, ANO9, ANP32A, ANP32E, ANPEP, ANTKMT,
ANTXR2, ANXA11, ANXA2, ANXA2R-AS1, ANXA4, ANXA6, ANXA7, ANXA9, AOC2, AP000347.2, AP000350.5, AP000769.2, AP000781.1, AP000894.4, AP001062.2, AP001107.3, AP001107.5, AP001160.3, AP001178.1, AP001269.4, AP001412.1, AP001432.1, AP001437.1, AP001496.2, AP001893.3,
AP002433.1, AP002478.2, AP002761.2, AP002761.4, AP003068.1, AP003119.3, AP003128.1, AP003306.1, AP003396.3, AP003419.2, AP003419.3, AP003501.1, AP004609.3, AP005329.3, AP1AR, AP1B1, AP1G1, AP1M1, AP1M2, AP1S1, AP1S2, AP2A1, AP2A2, AP2B1, AP2M1,
AP2S1, AP3B1, AP3B2, AP3D1, AP3M1, AP3M2, AP3S1, AP3S2, AP4B1, AP4S1, AP5M1, AP5Z1, APBB2, APBB3, APC, APEH, APEX1, APH1A, API5, APIP, APLF, APLP2, APMAP, APOA1, APOA2,
APOA5, APOB, APOBEC3C, APOBEC3D, APOBEC3F, APOBEC3G, APOC1, APOC1P1, APOC2, APOC3, APOE, APOF, APOH, APOL1, APOL2, APOL6, APOLD1, APP, APP-DT, APPBP2, APPL1, APRT, APTR, APTX, AQP3,
AQP7, AQR, ARAF, ARB2A, ARC, AREL1, ARF1, ARF3, ARF4, ARF5, ARF6, ARFGAP1, ARFGAP2, ARFGAP3, ARFGEF2, ARFGEF3, ARFIP2, ARFRP1, ARG1, ARG2, ARGLU1, ARHGAP1, ARHGAP11B-DT, ARHGAP17, ARHGAP18,
ARHGAP19, ARHGAP19-SLIT1, ARHGAP21, ARHGAP22, ARHGAP25, ARHGAP26, ARHGAP27, ARHGAP29, ARHGAP29-AS1, ARHGAP33, ARHGAP4, ARHGAP40, ARHGAP45, ARHGAP5, ARHGDIA, ARHGEF1, ARHGEF10L, ARHGEF11, ARHGEF16, ARHGEF17, ARHGEF17-AS1, ARHGEF18, ARHGEF19, ARHGEF2, ARHGEF2-AS2,
ARHGEF25, ARHGEF28, ARHGEF3, ARHGEF37, ARHGEF39, ARHGEF9, ARID1A, ARID1B, ARID2, ARID3A, ARID4A, ARID4B, ARID5A, ARID5B, ARIH1, ARK2N, ARL11, ARL13B, ARL14EP, ARL15, ARL16, ARL17A, ARL17B, ARL2BP, ARL4A,
ARL4D, ARL5A, ARL5B, ARL6IP1, ARL6IP5, ARL6IP6, ARL8B, ARLN, ARMC1, ARMC10, ARMC5, ARMC6, ARMC7, ARMC8, ARMC9, ARMCX3, ARMCX5, ARMCX5-GPRASP2, ARMH1, ARMH3, ARNT, ARPC1A, ARPC1B, ARPC2, ARPC3,
ARPC4, ARPC4-TTLL3, ARPC5, ARPC5L, ARPP19, ARRB1, ARRDC1, ARRDC2, ARRDC3, ARRDC4, ARSA, ARSB, ARSK, ARSL, ART4, ARV1, ARVCF, ASAH2B, ASB1, ASB16-AS1, ASB6, ASCC1, ASCC2, ASCC3, ASF1A,
ASF1B, ASGR1, ASH2L, ASL, ASNS, ASNSD1, ASPH, ASPHD1, ASPM, ASPSCR1, ASRGL1, ASS1, ASTE1, ASTN2, ASXL1, ASXL2, ATAD1, ATAD2, ATAD2B, ATAD3A, ATAD3B, ATAT1, ATE1, ATF2, ATF3,
ATF5, ATF6, ATF6-DT, ATF7, ATF7-NPFF, ATF7IP, ATF7IP2, ATG12, ATG13, ATG14, ATG16L1, ATG16L2, ATG2A, ATG4A, ATG4B, ATG4D, ATG5, ATG7, ATG9A, ATIC, ATL1, ATL2, ATM, ATN1, ATOSA,
ATOSB, ATOX1, ATP10D, ATP11C, ATP13A1, ATP13A2, ATP13A3, ATP13A4, ATP1A1, ATP1A1-AS1, ATP1B1, ATP1B2, ATP1B3, ATP23, ATP2A2, ATP2B1, ATP2B1-AS1, ATP2B4, ATP5F1A, ATP5F1B, ATP5F1C, ATP5F1D, ATP5F1E, ATP5IF1, ATP5MC2,
ATP5MC3, ATP5ME, ATP5MF, ATP5MF-PTCD1, ATP5MJ, ATP5MK, ATP5PB, ATP5PD, ATP5PF, ATP5PO, ATP6AP1, ATP6AP1-DT, ATP6AP2, ATP6V0A1, ATP6V0A2, ATP6V0B, ATP6V0C, ATP6V0D1, ATP6V0D1-DT, ATP6V0E1, ATP6V0E2, ATP6V0E2-AS1, ATP6V1B2, ATP6V1C1, ATP6V1E1,
ATP6V1G1, ATP6V1G2, ATP6V1G2-DDX39B, ATP7B, ATP8A1, ATP8B1-AS1, ATP8B2, ATP8B3, ATP9B, ATPAF1, ATPAF2, ATPSCKMT, ATR, ATRAID, ATRN, ATRX, ATXN1, ATXN1L, ATXN2, ATXN2L, ATXN7, ATXN7L1, ATXN7L3, ATXN7L3B, AUNIP,
AUP1, AURKA, AURKAIP1, AURKB, AUTS2, AVL9, AVPI1, AXIN1, AXIN2, AZGP1, AZGP1P1, AZGP1P2, AZIN1, AZIN2, B2M, B3GALNT2, B3GALT6, B3GALT9, B3GAT3, B3GNT4, B3GNT8, B4GALNT1, B4GALT1, B4GALT1-AS1, B4GALT2,
B4GALT3, B4GALT4, B9D1, BABAM1, BABAM2, BACC1, BACE1, BAG1, BAG2, BAG3, BAG6, BAHCC1, BAHD1, BAIAP2, BAIAP2-DT, BAIAP2L1, BAIAP2L2, BAIAP3, BAMBI, BANF1, BAP1, BARD1, BARHL1, BATF2, BAX,
BAZ1A, BAZ1B, BAZ2A, BAZ2B, BBC3, BBLN, BBS1, BBS2, BBS4, BBS7, BBS7-DT, BBS9, BBX, BCAM, BCAN-AS2, BCAP31, BCAR1, BCAR3, BCAS2, BCAS3, BCAT2, BCCIP, BCDIN3D, BCDIN3D-AS1, BCKDHA,
BCKDHB, BCKDK, BCL10, BCL2L1, BCL2L11, BCL2L12, BCL2L13, BCL2L2, BCL2L2-PABPN1, BCL6, BCL7C, BCL9, BCL9L, BCLAF1, BCORL1, BCR, BCRP2, BCRP8, BCS1L, BDH2, BDNF-AS, BEND3, BEND6, BET1, BET1L,
BEX1, BFAR, BFSP1, BHLHE40, BHMT, BICD1, BICD1P1, BICD2, BICDL1, BICRA, BICRA-AS2, BICRAL, BIN1, BIRC2, BIRC5, BIRC6, BIRC7, BISPR, BIVM, BKGD, BLCAP, BLM, BLOC1S2, BLOC1S3, BLOC1S4,
BLOC1S5, BLOC1S5-TXNDC5, BLOC1S6, BLTP1, BLTP2, BLTP3B, BLTP3B-DT, BLVRA, BLVRB, BMAL1, BMERB1, BMF, BMP4, BMP6, BMP8A, BMPR1A, BMPR2, BMS1, BMS1P1, BMS1P4, BMS1P4-AGAP5, BNIP3, BNIP3L, BOD1, BOK,
BOLA1, BOP1, BORA, BORCS5, BORCS7, BORCS8, BPGM, BPHL, BPIFB2, BPNT1, BPNT2, BPTF, BRAP, BRAT1, BRCA1, BRCA2, BRCC3, BRD10, BRD2, BRD3, BRD3OS, BRD8, BRF1, BRF2, BRI3,
BRIX1, BRK1, BRME1, BRMS1, BRMS1L, BROX, BRPF1, BRPF3, BRSK2, BRWD1, BRWD3, BSCL2, BSDC1, BSG, BST2, BTAF1, BTBD1, BTBD10, BTBD16, BTBD19, BTBD7, BTD, BTF3, BTF3L4, BTG1,
BTG2, BTG2-DT, BTG3, BTG3-AS1, BTK, BTNL12P, BUB1, BUB1B, BUB3, BUD13, BUD13-DT, BUD23, BUD31, BX284668.6, BX323046.1, BZW1, BZW1-AS1, BZW2, C10orf88, C10orf95-AS1, C11orf24, C11orf52, C11orf58, C11orf65, C11orf68,
C11orf71, C11orf91, C11orf98, C12orf43, C12orf57, C12orf60, C12orf76, C14orf93, C15orf40, C16orf46, C16orf86, C16orf95, C16orf95-DT, C17orf100, C17orf67, C17orf75, C18orf32, C18orf54, C19orf44, C19orf47, C19orf48P, C19orf53, C19orf73, C1D, C1GALT1,
C1GALT1C1, C1orf105, C1orf116, C1orf122, C1orf159, C1orf220, C1orf50, C1orf52, C1orf74, C1QBP, C1QL1, C1QL4, C1QTNF1, C1QTNF1-AS1, C1QTNF6, C1RL, C1RL-AS1, C2, C20orf204, C21orf58, C22orf23, C22orf39, C22orf46P, C2CD2L, C2CD3,
C2CD4A, C2CD5, C2orf15, C2orf42, C2orf69, C2orf72, C2orf76, C2orf92, C3, C3orf38, C3orf52, C4orf33, C4orf36, C4orf46, C5, C5orf15, C5orf22, C5orf24, C5orf34, C5orf63, C6orf120, C6orf136, C6orf47, C6orf52, C6orf62,
C6orf89, C7orf25, C8B, C8orf33, C8orf44, C8orf82, C9orf163, C9orf43, C9orf72, C9orf78, C9orf85, CA13, CA14, CA5A, CA5BP1, CAAP1, CAB39, CAB39L, CABIN1, CABLES1, CABLES2, CABYR, CACFD1, CACNA1G, CACNA2D4,
CACNB1, CACTIN, CACUL1, CACYBP, CADM1, CADM2, CAGE1, CALB1, CALB2, CALCOCO1, CALCOCO2, CALD1, CALM1, CALM2, CALM3, CALML4, CALR, CALR3, CAMK1, CAMK2B, CAMK2D, CAMK2N1, CAMLG, CAMSAP2, CAMTA1,
CAMTA2, CAND1, CANT1, CANX, CAP1, CAP2, CAPG, CAPN1, CAPN1-AS1, CAPN10, CAPN10-DT, CAPN5, CAPN7, CAPNS1, CAPRIN1, CAPRIN2, CAPS2, CAPZA1, CAPZA2, CARD10, CARD19, CARD8, CARHSP1, CARHSP1-DT, CARNMT1,
CARS2, CASC11, CASC2, CASC3, CASD1, CASKIN2, CASP10, CASP2, CASP3, CASP8, CASP8AP2, CASP9, CAST, CASTOR1, CASTOR3P, CASZ1, CAT, CATIP, CATSPER2P1, CATSPER4, CATSPERD, CATSPERG, CAVIN2, CBFA2T2, CBFB,
CBL, CBLB, CBLL1, CBLN2, CBLN3, CBR1, CBR3-AS1, CBR4, CBX1, CBX2, CBX3, CBX4, CBX5, CBX8, CBY1, CC2D1A, CC2D1B, CCAR1, CCAR2, CCDC102B, CCDC106, CCDC107, CCDC112, CCDC117, CCDC12,
CCDC121, CCDC122, CCDC125, CCDC126, CCDC127, CCDC13-AS1, CCDC134, CCDC137, CCDC14, CCDC142, CCDC144A, CCDC144CP, CCDC144NL, CCDC146, CCDC148, CCDC15, CCDC150, CCDC154, CCDC157, CCDC159, CCDC162P, CCDC163, CCDC167, CCDC174, CCDC18,
CCDC183, CCDC186, CCDC191, CCDC192, CCDC25, CCDC28A, CCDC28A-AS1, CCDC32, CCDC34, CCDC38, CCDC40, CCDC43, CCDC47, CCDC51, CCDC57, CCDC59, CCDC6, CCDC61, CCDC63, CCDC66, CCDC68, CCDC69, CCDC71, CCDC77, CCDC82,
CCDC83, CCDC85C, CCDC86, CCDC87, CCDC88A, CCDC88B, CCDC9, CCDC90B, CCDC92, CCDC92B, CCDC93, CCDC97, CCHCR1, CCL15, CCL16, CCL20, CCM2, CCM2L, CCN2, CCNA2, CCNB1, CCNB1IP1, CCNB2, CCNC, CCND1,
CCND3, CCNDBP1, CCNE2, CCNG1, CCNG2, CCNH, CCNI, CCNJ, CCNK, CCNL1, CCNL2, CCNP, CCNT1, CCNT2, CCNY, CCNYL1, CCP110, CCPG1, CCR10, CCS, CCSAP, CCSER2, CCT2, CCT3, CCT4,
CCT5, CCT6A, CCT6B, CCT6P1, CCT7, CCT8, CCZ1, CCZ1B, CCZ1P1, CD101-AS1, CD164, CD19, CD248, CD27-AS1, CD274, CD276, CD2BP2, CD300LG, CD320, CD36, CD3D, CD40, CD46, CD55, CD58,
CD59, CD63, CD63-AS1, CD7, CD72, CD74, CD83, CD8A, CDADC1, CDC14A, CDC14B, CDC16, CDC20, CDC20-DT, CDC23, CDC25A, CDC25B, CDC25C, CDC26, CDC27, CDC37, CDC37L1, CDC37L1-DT, CDC40, CDC42,
CDC42BPA, CDC42EP1, CDC42EP2, CDC42EP4, CDC42SE1, CDC42SE2, CDC45, CDC50A, CDC5L, CDC6, CDC73, CDCA2, CDCA3, CDCA4, CDCA5, CDCA7, CDCA8, CDH1, CDH13-AS2, CDH15, CDH23, CDH24, CDHR2, CDHR3, CDIP1,
CDIPT, CDIPTOSP, CDK1, CDK11A, CDK11B, CDK12, CDK13, CDK16, CDK17, CDK19, CDK2, CDK2AP2, CDK4, CDK5, CDK5RAP1, CDK5RAP2, CDK5RAP3, CDK6, CDK6-AS1, CDK7, CDK8, CDK9, CDKAL1, CDKL3, CDKL4,
CDKL5, CDKN1A, CDKN1B, CDKN2AIP, CDKN2B, CDKN2C, CDKN2D, CDKN3, CDNF, CDPF1, CDR2, CDR2-DT, CDR2L, CDS1, CDV3, CEACAM1, CEACAM16-AS1, CEBPA, CEBPA-DT, CEBPB, CEBPB-AS1, CEBPG, CEBPZ, CEBPZOS, CELF1,
CEMIP, CEMIP2, CEMP1, CENATAC, CENPA, CENPC, CENPE, CENPH, CENPI, CENPK, CENPO, CENPQ, CENPS, CENPS-CORT, CENPT, CENPU, CENPX, CEP104, CEP112, CEP120, CEP126, CEP128, CEP152, CEP170B, CEP20,
CEP250, CEP290, CEP295, CEP350, CEP43, CEP44, CEP55, CEP57L1, CEP68, CEP70, CEP76, CEP78, CEP83, CEP83-DT, CEP85, CEP89, CEP95, CEP97, CEPT1, CERS2, CERS4, CERS6, CERT1, CES1, CES2,
CES3, CES4A, CETN2, CETN3, CETN3-AS1, CFAP126, CFAP184, CFAP20, CFAP36, CFAP410, CFAP418, CFAP52, CFAP53, CFAP65, CFAP65-AS1, CFAP68, CFAP70, CFAP96, CFAP97, CFB, CFDP1, CFI, CFL1, CFL1P1, CFLAR,
CGB2, CGGBP1, CGN, CGRRF1, CHAF1A, CHAF1B, CHCHD1, CHCHD3, CHCHD4, CHCHD5, CHCHD7, CHCT1, CHD1, CHD1L, CHD2, CHD3, CHD4, CHD6, CHD8, CHD9, CHDH, CHEK1, CHEK2, CHERP, CHFR,
CHI3L2, CHIC2, CHID1, CHILL1, CHIT1, CHKB, CHKB-CPT1B, CHKB-DT, CHLSN, CHM, CHML, CHMP1A, CHMP1B, CHMP2B, CHMP3, CHMP4B, CHMP4C, CHMP5, CHN2, CHP1, CHPF, CHPF2, CHPT1, CHRAC1, CHRNA5,
CHRNB1, CHRNB2, CHRNB4, CHST12, CHST13, CHST15, CHST9, CHSY1, CHTF8, CHTOP, CHUK, CHURC1, CHURC1-FNTB, CIAO1, CIAO2A, CIAO3, CIAPIN1, CIB1, CIB2, CIBAR1, CIC, CIDEC, CILK1, CIMIP2B, CIMIP2C,
CINP, CIP2A, CIRBP, CISD1, CISD2, CISH, CIT, CITED2, CITED4, CKAP2, CKAP2-DT, CKAP2L, CKAP5, CKB, CKLF, CKLF-CMTM1, CKMT2, CKMT2-AS1, CKS1B, CKS2, CLASP1, CLASP2, CLASRP, CLCC1, CLCF1,
CLCN2, CLCN3, CLCN4, CLCN5, CLCN6, CLCN7, CLDN1, CLDN12, CLDN14, CLDN16, CLDN19, CLDN4, CLDN6, CLDN7, CLDND1, CLDND2, CLEC16A, CLHC1, CLIC1, CLIC3, CLIC4, CLIP1, CLIP2, CLK1, CLK2,
CLK3, CLK4, CLN5, CLN6, CLN8, CLN8-AS1, CLNS1A, CLOCK, CLP1, CLPP, CLPX, CLSPN, CLSTN1, CLSTN3, CLTA, CLTC, CLU, CLUH, CLUHP3, CLYBL, CMC1, CMC2, CMC4, CMTM3, CMTM4,
CMTM7, CMTM8, CMTR1, CMTR2, CNBD2, CNDP2, CNEP1R1, CNGA1, CNIH1, CNIH2, CNIH3, CNIH4, CNKSR1, CNKSR3, CNN1, CNN3, CNNM2, CNNM3, CNOT1, CNOT10, CNOT11, CNOT12, CNOT2, CNOT6, CNOT6L,
CNOT7, CNOT8, CNOT9, CNP, CNPPD1, CNPY4, CNST, CNTD1, CNTRL, CNTROB, COA1, COA3, COA4, COA5, COA6, COA7, COASY, COBLL1, COCH, COG1, COG2, COG3, COG4, COG5, COG7,
COG8, COIL, COL16A1, COL18A1-AS2, COL27A1, COL6A4P1, COL9A2, COL9A3, COLCA1, COLEC11, COLGALT1, COMMD1, COMMD10, COMMD2, COMMD3, COMMD3-BMI1, COMMD4, COMMD5, COMMD6, COMMD8, COMMD9, COMT, COMTD1, COP1, COPA,
COPB1, COPB2, COPB2-DT, COPE, COPG1, COPG2, COPRS, COPS2, COPS3, COPS4, COPS5, COPS6, COPS7A, COPS7B, COPS8, COPS8-DT, COPS9, COPZ1, COQ10B, COQ2, COQ4, COQ5, COQ8A, COQ8B, COQ9,
CORO1A, CORO1C, CORO2A, CORO6, CORO7, CORO7-PAM16, COSMOC, COTL1, COX10, COX10-DT, COX11, COX14, COX15, COX16, COX17, COX18, COX20, COX4I1, COX5B, COX6A1, COX6B1, COX6B2, COX6C, COX7A2, COX7A2L,
COX7B, COX7C, COX8A, COXFA4, CP, CPAP, CPB2, CPB2-AS1, CPD, CPE, CPEB2, CPEB2-DT, CPEB3, CPEB4, CPED1, CPLANE2, CPLX2, CPN2, CPNE1, CPNE3, CPOX, CPPED1, CPQ, CPS1, CPSF1,
CPSF2, CPSF3, CPSF4, CPSF6, CPSF7, CPT1B, CPT2, CPVL, CRACR2B, CRADD, CRAMP1, CRBN, CREB1, CREB3, CREB3L2, CREB3L3, CREB3L4, CREB5, CREBBP, CREBL2, CREBRF, CREBZF, CREG1, CRELD1, CRELD2,
CREM, CRIM1, CRIM1-DT, CRIP1, CRIPT, CRIPTO, CRISPLD2, CRK, CRKL, CRLS1, CROCCP2, CROT, CRTAP, CRTC2, CRTC3-AS1, CRY2, CRYBB2P1, CRYGC, CRYM, CRYZ, CRYZL1, CRYZL2P, CRYZL2P-SEC16B, CS, CSAD,
CSDE1, CSE1L, CSE1L-DT, CSF1, CSGALNACT1-AS1, CSGALNACT2, CSGALNACT2-DT, CSK, CSKMT, CSNK1A1, CSNK1D, CSNK1E, CSNK1G1, CSNK1G2, CSNK1G3, CSNK2A1, CSNK2A2, CSNK2B, CSPP1, CSRNP1, CSRNP2, CSRNP3, CSRP1, CSRP1-AS1, CSRP2,
CST3, CSTB, CSTF1, CSTF3, CSTF3-DT, CSTPP1, CTCF, CTDNEP1, CTDP1, CTDSP1, CTDSP2, CTDSPL2, CTF1, CTH, CTIF, CTNNA1, CTNNA1-AS1, CTNNB1, CTNNBIP1, CTNNBL1, CTNND1, CTNS, CTPS1, CTPS2, CTR9,
CTSA, CTSB, CTSC, CTSD, CTSH, CTSL, CTSV, CTTN, CTTNBP2NL, CTU1, CTU2, CTXN2, CUEDC1, CUEDC2, CUL1, CUL2, CUL3, CUL4A, CUL4B, CUL5, CUL7, CUL9, CUTC, CUX1, CWC15,
CWC25, CWF19L1, CWF19L2, CX3CL1, CXADR, CXCL17, CYB561A3, CYB5A, CYB5B, CYB5D1, CYB5D2, CYB5R3, CYB5R4, CYB5R5, CYBA, CYBC1, CYC1, CYCS, CYFIP1, CYGB, CYLD, CYP1A1, CYP1B1-AS1, CYP20A1, CYP27A1,
CYP2D6, CYP2J2, CYP2R1, CYP2U1, CYP2W1, CYP3A43, CYP3A5, CYP46A1, CYP4F12, CYP4F2, CYP4F3, CYP51A1, CYP51A1-AS1, CYP8B1, CYREN, CYRIB, CYSRT1, CYSTM1, CYTH1, CYTH2, CZIB, CZIB-DT, D2HGDH, DAAM1, DAB1,
DACH2, DACT3, DACT3-AS1, DAD1, DAG1, DAGLB, DALRD3, DANCR, DAP-DT, DAPK2, DAPK3, DAZAP1, DBF4B, DBI, DBIL5P, DBNL, DBP, DBR1, DBT, DCAF1, DCAF11, DCAF12, DCAF13, DCAF15, DCAF16,
DCAF17, DCAF5, DCAF6, DCAF7, DCAF8, DCAKD, DCBLD1, DCDC1, DCK, DCLRE1B, DCP1A, DCP1B, DCP2, DCPH1, DCTD, DCTN1, DCTN2, DCTN4, DCTN5, DCTPP1, DCUN1D1, DCUN1D2, DCUN1D4, DCUN1D5, DCXR,
DCXR-DT, DDA1, DDB1, DDC, DDHD2, DDI2, DDIAS, DDIT3, DDIT4, DDO, DDOST, DDR1, DDRGK1, DDX1, DDX10, DDX11, DDX11-AS1, DDX11L10, DDX11L5, DDX17, DDX18, DDX19A, DDX19A-DT, DDX19B, DDX21,
DDX24, DDX27, DDX39A, DDX39B, DDX39B-AS1, DDX3X, DDX3Y, DDX41, DDX42, DDX46, DDX47, DDX49, DDX5, DDX50, DDX51, DDX52, DDX55, DDX56, DDX6, DDX60L, DEAF1, DECR1, DECR2, DEDD, DEDD2,
DEF6, DELE1, DEMA1, DENND10, DENND1B, DENND1C, DENND2B, DENND2C, DENND4A, DENND4B, DENND4C, DENND5A, DENND5B-AS1, DENND6A, DENND6A-DT, DENR, DEPDC1, DEPDC1B, DEPDC4, DEPDC5, DEPDC7, DEPP1, DEPTOR, DERL1, DESI1,
DESI2, DET1, DEXI, DFFA, DFFB, DGAT1, DGAT2, DGAT2-DT, DGCR2, DGCR6L, DGCR8, DGKA, DGKE, DGKK, DGKQ, DGKZ, DGLUCY, DGUOK, DHCR24, DHCR7, DHCR7-DT, DHFR, DHFR2, DHODH, DHPS,
DHRS1, DHRS11, DHRS12, DHRS13, DHRS2, DHRS3, DHRS4, DHRS4-AS1, DHRS4L2, DHRS7B, DHTKD1, DHX15, DHX16, DHX29, DHX30, DHX32, DHX33, DHX34, DHX35, DHX36, DHX37, DHX38, DHX57, DHX58, DHX8,
DHX9, DIABLO, DIAPH1, DIAPH3, DICER1, DICER1-AS1, DIDO1, DIMT1, DIO1, DIP2A, DIP2B, DIP2C-AS1, DIPK2A, DIS3, DIS3L, DIS3L-AS1, DIS3L2, DISP2, DISP3, DIXDC1, DKC1, DKK1, DKKL1, DLAT, DLC1,
DLEU2, DLG1, DLG1-AS1, DLG2, DLG4, DLG5, DLGAP1-AS6, DLGAP4, DLGAP4-AS1, DLGAP5, DLL1, DLL4, DLST, DLX1, DLX2, DLX2-DT, DLX4, DLX6, DMAC2, DMAC2L, DMAP1, DMGDH, DMTF1, DMTF1-AS1, DMTN,
DMWD, DNA2, DNAAF10, DNAAF19, DNAAF3, DNAAF5, DNAAF6, DNAAF8, DNAH14, DNAI1, DNAI4, DNAI7, DNAJA1, DNAJA2, DNAJA2-DT, DNAJA3, DNAJB1, DNAJB11, DNAJB12, DNAJB14, DNAJB2, DNAJB4, DNAJB6, DNAJB9, DNAJC1,
DNAJC11, DNAJC12, DNAJC13, DNAJC14, DNAJC16, DNAJC18, DNAJC19, DNAJC2, DNAJC21, DNAJC24, DNAJC25, DNAJC25-GNG10, DNAJC27, DNAJC27-AS1, DNAJC28, DNAJC3, DNAJC3-DT, DNAJC30, DNAJC4, DNAJC5, DNAJC7, DNAJC8, DNAJC9-AS1, DNAL1, DNAL4,
DNASE1, DNASE1L1, DNASE2, DNER, DNLZ, DNM1L, DNMBP, DNMT1, DNMT3A, DNMT3B, DNPEP, DNPEP-AS1, DNPH1, DNTTIP1, DNTTIP2, DOCK1, DOCK4, DOCK5, DOCK6, DOCK7, DOK4, DOK6, DOLK, DOLPP1, DONSON,
DOP1A, DOP1B, DOT1L, DPAGT1, DPCD, DPEP1, DPF2, DPF3, DPH1, DPH3, DPH5, DPH5-DT, DPH6, DPH6-DT, DPM1, DPM3, DPP3, DPP4, DPP9, DPY19L1, DPY19L3, DPY19L3-DT, DPY19L4, DPYSL2, DQX1,
DR1, DRAM1, DRAM2, DRAP1, DRC10, DRC3, DRC4, DRC7, DRC9, DRG1, DRG2, DROSHA, DSC2, DSCC1, DSE, DSG2, DSN1, DSP, DSP-AS1, DST, DSTN, DSTYK, DTD1, DTD2, DTWD1,
DTWD2, DTX3L, DUS1L, DUS3L, DUS4L, DUSP1, DUSP10, DUSP11, DUSP12, DUSP16, DUSP19, DUSP28, DUSP3, DUSP5, DUSP6, DUSP7, DUSP8, DUSP9, DVL1, DXO, DYM, DYNC1H1, DYNC1LI1, DYNC2I1, DYNLL1,
DYNLL2, DYNLL2-DT, DYNLRB1, DYNLT1, DYNLT2, DYNLT2B, DYNLT3, DYNLT4, DYRK1A, DYRK3, DYRK4, DZIP1, DZIP3, E2F1, E2F2, E2F3, E2F4, E2F5, E2F7, E4F1, EAF1, EAF2, EAPP, EARS2, EBLN3P,
EBP, EBPL, ECD, ECE2, ECH1, ECHDC1, ECHDC2, ECI1, ECI2, ECI2-DT, ECPAS, ECSIT, ECT2, EDA2R, EDC3, EDC4, EDEM1, EDEM2, EDEM3, EDF1, EDRF1, EDRF1-DT, EEA1, EED, EEF1A1,
EEF1A1P23, EEF1A1P45, EEF1AKMT1, EEF1B2, EEF1D, EEF1E1, EEF1G, EEF2, EEF2K, EEF2KMT, EEFSEC, EEIG1, EEIG2, EEPD1, EFCAB11, EFCAB12, EFCAB13, EFCAB14, EFEMP2, EFHB, EFHC1, EFL1, EFNA1, EFNA3, EFNA4,
EFNA4-EFNA3, EFNB1, EFNB2, EFTUD2, EGFR-AS1, EGLN2, EGLN3, EGOT, EGR1, EGR3, EHBP1, EHD1, EHD4, EHHADH, EHMT2, EI24, EID2, EID2B, EIF1, EIF1AD, EIF1AX, EIF1AY, EIF1B, EIF2A, EIF2AK1,
EIF2AK3, EIF2AK3-DT, EIF2AK4, EIF2B1, EIF2B2, EIF2B4, EIF2B5, EIF2D, EIF2S2, EIF2S3, EIF3A, EIF3B, EIF3E, EIF3F, EIF3G, EIF3H, EIF3J, EIF3J-DT, EIF3K, EIF3L, EIF3M, EIF4A1, EIF4A2, EIF4A3, EIF4B,
EIF4BP8, EIF4E, EIF4E2, EIF4EBP2, EIF4EBP3, EIF4ENIF1, EIF4G1, EIF4G2, EIF4G3, EIF4H, EIF5, EIF5A, EIF5A2, EIF5B, EIF6, EIPR1, ELAC1, ELAC2, ELF1, ELF2, ELF3, ELK4, ELL, ELL2, ELL3,
ELMO2, ELMOD2, ELMOD3, ELN-AS1, ELOA, ELOA-AS1, ELOB, ELOC, ELOF1, ELOVL1, ELOVL3, ELOVL5, ELOVL6, ELOVL7, ELP1, ELP2, ELP3, ELP4, ELP5, ELP6, EMBP1, EMC1, EMC1-AS1, EMC2, EMC3,
EMC4, EMC6, EMC7, EMC8, EMC9, EMD, EME1, EME2, EMG1, EMG1-1, EMILIN2, EML4, EMP2, EMSY, EMSY-DT, ENAH, ENC1, ENDOG, ENGASE, ENHO, ENKD1, ENKUR, ENO1, ENO1-AS1, ENO2,
ENO3, ENOPH1, ENOSF1, ENOX2, ENPP1, ENPP3, ENSA, ENSG00000063587, ENSG00000064489, ENSG00000105793, ENSG00000111671, ENSG00000111780, ENSG00000115239, ENSG00000116957, ENSG00000119812, ENSG00000120341, ENSG00000120709, ENSG00000124224, ENSG00000124593, ENSG00000130703, ENSG00000133961, ENSG00000141858, ENSG00000141979, ENSG00000144455, ENSG00000145979
